Phenotype: body elongation defective
Species: Caenorhabditis elegans
Database: WormBase phenotype annotations
Description: The epidermal cells of the embryo fail to elongate. In C. elegans, this elongation occurs along an anterior-posterior axis, which is required to transform the bean-shaped embryo into the elongated shape of the worm.
Identifier: WBPhenotype:0000242
Parent terms: is a body elongation variant
Child terms with annotated genes: humpback (1)

Genes whose perturbation gives this phenotype (30):
- his-15 (Histone H2B 1): (RNAi) WBPaper00005085
- linc-109 (ncRNA): (RNAi) WBPaper00048594
- daf-2 (Insulin-like receptor subunit beta;Protein kinase domain-containing protein;receptor protein-tyrosine kinase): (allele) WBPaper00059059
- evl-20 (ADP-ribosylation factor-like protein 2): (RNAi) WBPaper00005256
- his-44 (Histone H2B 1): (RNAi) WBPaper00005085
- his-64 (Histone H4): (RNAi) WBPaper00005085
- pha-4 (Defective pharyngeal development protein 4): (allele) WB:WBVar00241132
- pad-1 (Protein pad-1): (RNAi) WBPaper00004319
- his-25 (Histone H3): (RNAi) WBPaper00005085
- his-43 (Histone H2A): (RNAi) WBPaper00005085
- hum-7 (Unconventional myosin-IXa-like): (allele) WBPaper00055566; (RNAi) WBPaper00055566
- cdl-1 (Histone RNA hairpin-binding protein): (allele) WBPaper00005085; (RNAi) WBPaper00005085
- his-42 (Histone H3): (RNAi) WBPaper00005085
- hmr-1 (Cadherin-related hmr-1): (RNAi) WBPaper00048594
- ulp-2 (Ubiquitin-like protease 2;Ubiquitin-like protease family profile domain-containing protein): (allele) WBPaper00048594; (RNAi) WBPaper00048594
- mom-2 (Protein mom-2): (allele) WBPaper00002870
- let-502 (Rho-associated protein kinase let-502): (allele) WBPaper00004448; (RNAi) WBPaper00004959; (RNAi) WBPaper00004448
- hmp-2 (Armadillo/beta-catenin-like repeat protein;Beta-catenin-like protein hmp-2): (allele) WBPaper00032115
- his-9 (Histone H3): (RNAi) WBPaper00005085
- his-16 (Histone H2A): (RNAi) WBPaper00005085
- his-11 (Histone H2B 1): (RNAi) WBPaper00005085
- glp-1 (glp-1/Notch intracellular domain): (allele) WBPaper00001008
- mlc-4 (Myosin regulatory light chain): (allele) WBPaper00003624
- his-13 (Histone H3): (RNAi) WBPaper00005085
- nhr-25 (Nuclear hormone receptor family member nhr-25): (RNAi) WBPaper00004124
- his-46 (Histone H4): (RNAi) WBPaper00005085
- ceh-13 (Homeobox protein ceh-13): (allele) WBPaper00003508
- his-56 (Histone H4): (RNAi) WBPaper00005085
- his-12 (Histone H2A): (RNAi) WBPaper00005085
- sma-1 (Spectrin beta chain): (RNAi) WBPaper00025184
